Organism: Mus musculus
Source: Gene Ontology annotations
Aspect: biological process
Evidence codes: ISO sequence orthology

Genes annotated directly (1):
- Hmbox1 (homeobox containing 1): involved in, ISO

GO term: telomere-telomerase complex assembly
The aggregation, arrangement and bonding together of a set of components to form a telomere-telomerase complex.
Identifier: GO:1905324
Synonyms: telomere-telomerase complex formation
Parent terms: is a protein-DNA complex assembly; part of telomere organization
